Organism: Xenopus laevis
Source: Gene Ontology annotations
Aspect: molecular function
Evidence codes: IEA electronic annotation

Genes annotated directly (1):
- gart.L (phosphoribosylglycinamide formyltransferase, phosphoribosylglycinamide synthetase, phosphoribosylaminoimidazole synthetase L homeolog): enables, IEA

GO term: phosphoribosylformylglycinamidine cyclo-ligase activity
Catalysis of the reaction: 2-(formamido)-N(1)-(5-phospho-D-ribosyl)acetamidine + ATP = 5-amino-1-(5-phospho-D-ribosyl)imidazole + ADP + 2 H+ + phosphate.
Identifier: GO:0004641
Parent terms: is a cyclo-ligase activity
